GO term: leukocyte differentiation
Species: Sus scrofa
Database: Gene Ontology annotations
Description: The process in which a relatively unspecialized hemopoietic precursor cell acquires the specialized features of a leukocyte. A leukocyte is an achromatic cell of the myeloid or lymphoid lineages capable of ameboid movement, found in blood or other tissue.
Identifier: GO:0002521
Synonyms: immune cell differentiation; leucocyte differentiation
Parent terms: is a cell differentiation; part of hemopoiesis
Child terms with annotated genes: myeloid leukocyte differentiation (65); mononuclear cell differentiation (144)
Aspect: biological process
Evidence codes: IBA biological aspect of ancestor; IEA electronic annotation

Genes annotated directly (3):
- RRAS (RAS related): involved in, IEA
- ZFPM1 (zinc finger protein, FOG family member 1): involved in, IEA
- TOX (thymocyte selection associated high mobility group box): involved in, IBA

Further genes annotated to more specific terms (176):
IL31RA, PIR, UBD, UCP2, CD8A, NRROS, EFNA2, FOXP3, KDM1A, SPIB, SBNO2, ATP11C, RAG1, OCSTAMP, TPD52, NR3C1, SLAMF6, LCK, PDP2, CSF2, VPS54, NHEJ1, TF, ICOS, CSF1,
POU2AF1, IL6, CEBPG, GATA1, EPHA2, CD79A, NFKBIZ, NPM1, ZBTB46, PTPRC, CCN4, ATF2, IL10, CD81, CLPB, EOMES, SEMA4A, KMT2A, SNX10, AIRE, LEPR, GPS2, TRPM2, CDH17, PBX1,
ADAM17, RSAD2, RIPK3, IRF4, TBK1, APP, SLC25A5, MFNG, ASCL2, NFIL3, IL33R, CEBPA, CHD7, ATM, RHOA, TAL1, THOC5, ZBTB7B, BATF2, CD28, LYL1, LOC100513868, MEN1, IRF2BP2, LEF1,
TMIGD2, PRR7, CD3D, DCSTAMP, IL21, FARP2, PHF14, IKZF3, GPHRA, TNFSF8, RHOH, GATA3, GLO1, DCAF1, PTK2B, ADGRG3, SCART1, ITGB1, TREM2, FLT3LG, STAT5A, SOX4, DLL4, FNIP1, SMC4,
PIK3R1, CTSV, IREB2, P2RX5, ENTPD7, RELB, LY9, CD3E, TNFSF11, CD3G, TGFB1, QKI, KIT, CEBPE, STAT3, SLAMF1, OSTM1, OSCAR, BATF3, IL12B, RAG2, SHH, LRRC8A, ITK, SH3PXD2A,
IL6R, TYROBP, RXRA, IFNG, TFRC, AXL, IL4, GLI3, LY6D, GPR183, GAS6, FOXN1, SLC39A7, PLCG2, STAT5B, TMEM98, TCTA, SMC2, TBX21, CAMK4, MYH9, F2RL1, JAG2, ST3GAL1, LFNG,
VEGFA, PRTN3, BMP2, ZBTB7A, DOCK10, MTOR, CSF3, ARID3C, RABL3, MS4A1, FLT3, BATF, IL2RG, ANXA1, IKZF1, CD4, THEMIS, CSF1R, TNFRSF11A, TRAF6, DLL1, CD79B, SPN, USP44, GAB2,
LEP
